microRNA set: regulation of protein catabolic process
Species: Mus musculus
Database: miEAA, miRPathDB GO Biological process mature

microRNAs (4):
mmu-miR-1960, mmu-miR-291a-5p, mmu-miR-291b-5p, mmu-miR-682
